Organism: Mus musculus
Source: miEAA, miRTarBase mature

microRNAs (1):
- mmu-miR-340-5p

microRNA set: Txndc5
